Organism: Homo sapiens
Source: Harmonizome dataset DGIdb Drug Targets 2026
Set type: drug
Association: protein-drug associations by data aggregation and curation
Measurement: association by data aggregation

Genes (16):
- IGFBP1 (insulin like growth factor binding protein 1)
- CD2 (CD2 molecule)
- LPAR2 (lysophosphatidic acid receptor 2)
- SSTR1 (somatostatin receptor 1)
- SSTR4 (somatostatin receptor 4)
- NF2 (NF2, moesin-ezrin-radixin like (MERLIN) tumor suppressor)
- SSTR2 (somatostatin receptor 2)
- TG (thyroglobulin)
- KLK3 (kallikrein related peptidase 3)
- MPO (myeloperoxidase)
- SSTR5 (somatostatin receptor 5)
- SSTR3 (somatostatin receptor 3)
- TGFB1 (transforming growth factor beta 1)
- PIK3CB (phosphatidylinositol-4,5-bisphosphate 3-kinase catalytic subunit beta)
- ALK (ALK receptor tyrosine kinase)
- PIK3CG (phosphatidylinositol-4,5-bisphosphate 3-kinase catalytic subunit gamma)

Set: OCTREOTIDE ACETATE
Link: https://dgidb.org/results?searchType=drug&searchTerms=OCTREOTIDE ACETATE
